Organism: Bos taurus
Source: Gene Ontology annotations
Aspect: biological process
Evidence codes: IBA biological aspect of ancestor; IEA electronic annotation

Genes annotated directly (1):
- PNPO (pyridoxamine 5'-phosphate oxidase): involved in, IBA; IEA

Further genes annotated to more specific terms (1):
- PDXK (pyridoxal kinase)

GO term: pyridoxal 5'-phosphate biosynthetic process
The chemical reactions and pathways resulting in the formation of pyridoxal phosphate, pyridoxal phosphorylated at the hydroxymethyl group of C-5, the active form of vitamin B6.
Identifier: GO:0042823
Synonyms: active vitamin B6 biosynthesis; active vitamin B6 biosynthetic process; pyridoxal phosphate anabolism; pyridoxal phosphate biosynthesis; pyridoxal phosphate formation; pyridoxal phosphate synthesis
Parent terms: is a vitamin B6 biosynthetic process; is a pyridoxal 5'-phosphate metabolic process; is a aldehyde biosynthetic process; is a organophosphate biosynthetic process
Child terms with annotated genes: pyridoxal 5'-phosphate salvage (1)
